# autosomal recessive nonsyndromic deafness 29

Organism: Homo sapiens
Source: Rat Genome Database disease ontology annotations
Evidence codes: IAGP association of genotype and phenotype; ISS sequence or structural similarity

An autosomal recessive nonsyndromic deafness that is characterized by prelingual onset with severe to profound, stable hearing loss and has material basis in mutation in the CLDN14 gene on chromosome 21q22.

Genes annotated directly (1):
- CLDN14 (claudin 14): IAGP from OMIM; ISS from MouseDO

Identifier: DOID:0110487
Synonyms: autosomal recessive deafness 29; AUTOSOMAL RECESSIVE NONSYNDROMIC HEARING LOSS 29; CLDN14-RELATED CONDITION; DFNB29
Parent terms: is a autosomal recessive nonsyndromic deafness
